Organism: Homo sapiens
Source: Rat Genome Database disease ontology annotations
Evidence codes: ISS sequence or structural similarity

Genes annotated directly (1):
- BRAF (B-Raf proto-oncogene, serine/threonine kinase): ISS from MouseDO

Disease: Langerhans-cell histiocytosis
A histiocytosis that is characterized by clonal proliferation of Langerhans cells.
Identifier: DOID:2571
Synonyms: generalized histiocytosis; Hand Schueller Christian Disease; Hand Schueller Christian Syndrome; Hand Schüller Christian Disease; Hand Schüller Christian Syndrome; Hashimoto-Pritzger Disease
Parent terms: is a interstitial lung disease; is a histiocytosis
